# regulation of action potential firing pattern

Organism: Rattus norvegicus
Source: Gene Ontology annotations
Aspect: biological process
Evidence codes: ISO sequence orthology

Any process that regulates the temporal pattern of a sequence of action potentials in a neuron.

Genes annotated directly (1):
- Slc8a2 (solute carrier family 8 member A2): acts upstream of or within, ISO

Identifier: GO:0099608
Synonyms: spike train sculpting
Parent terms: is a regulation of action potential
Regulates: regulates spike train
